Organism: Caenorhabditis elegans
Source: Gene Ontology annotations
Aspect: molecular function
Evidence codes: IBA biological aspect of ancestor; IDA direct assay

Genes annotated directly (2):
- mlck-1 (Protein kinase domain-containing protein): enables, IBA
- mrck-1 (Serine/threonine-protein kinase mrck-1;non-specific serine/threonine protein kinase): enables, IDA PMID:36854301

GO term: myosin light chain kinase activity
Catalysis of the reaction: ATP + myosin-light-chain = ADP + myosin-light-chain phosphate.
Identifier: GO:0004687
Synonyms: myosin-light-chain kinase activity
Parent terms: is a protein serine/threonine kinase activity
